Organism: Mus musculus
Source: miEAA, GO Annotations indirect mature

microRNAs (1):
- mmu-miR-129-5p

microRNA set: aconitate decarboxylase activity (GO:0047613)
